Organism: Homo sapiens
Source: ChEA3 tissue library, heart
Content: genes co-expressed with the factor in samples of this tissue

Co-expressed genes (300):
YY1 FOXK2 ODF2 AGAP1 ZNRF1 ACBD6 DFFA TECPR2 CENPBD2P CSNK1A1 BCR CHST12 DIS3L2 PCGF3 AP1B1 UBE2L3 WWOX MCM3AP MRGBP ACBD3 VPS51 EIF4E2 EIF2B2 NUMA1 ARRB1
ST3GAL2 USP3 ZNF786 USP10 PTPN9 CSNK2A1 ACSF3 MORC2 SURF6 FAM53C WDR77 BANP ZNF526 USP6NL PHKG2 MED6 STX6 DUSP18 MON1B NOL10 MCPH1 EBPL CARHSP1 MTA1 SHQ1
DET1 GFER ELOA TPCN2 BMS1 ZNF629 ZFTA METTL6 DIPK1B ZDHHC4 DFFB DDX19A TTC5 RSRC1 ING5 RITA1 ZSWIM8 LRRC37B CACFD1 PDPK1 MFSD11 GET1 HAUS2 MAPKBP1 ANGEL1
DDX19B NSFL1C MEAK7 RBFA CYB5B RRP7A TMC7 CSNK1G1 RAMAC ABCC6 NOP14 FSTL4 NBPF15 ZNF385C ZBTB35 POMT1 BRD3OS AC241585.1 HEATR3 WARS2 DTWD1 NUTF2 JMJD8 ZNF286B ZNF710
TEN1-CDK3 ORAI3 L3MBTL2 WDR70 ZC3HC1 CCDC28B STX17 GPN1 SELENON PLEKHO1 RPL7L1 SLC37A4 KIF13B ZBTB45 IFT70A CRAMP1 BAHD1 NBDY ANKFY1 CFAP92 LL22NC03-80A10.6 PDP2 GEMIN6 TBC1D24 MAZ
CCDC32 FAM149B1 CTNNBIP1 ZNHIT2 IFT38 CCDC157 PHB1 JRK PRKAB1 SMAD1 WDR89 IRF2BP2 TMEM260 BPHL CFAP410 ITFG2 THUMPD3 LRRC37BP1 STIM2 ZNF174 MED18 HSPA14 CFAP20 DPH3 ROCK1
EEF2KMT MAP2K1 HGS EIF4ENIF1 SORD IK KPNA6 ZKSCAN7 COG7 RFX5 ZC3H10 SLX4 NANP CTTNBP2NL AMMECR1L CSPG4 FRG1HP RBM19 EXOC3L2 SIAH2 CA5B DONSON NBPF3 NUDT14 ZNF341
UBOX5 NARS2 LRRC37A17P GDF7 CENPBD1P SLC25A51 PDXDC1 OGFOD2 RCC1L PRPF18 MYG1 POLR1E NBPF12 CROCCP2 EMG1 ZFAT ZNF275 TNFRSF10A HAUS5 MLEC AP000347.2 ZCCHC7 RNF126 NBPF11 RBM4B
ST13 ZNF778 MED8 NUS1 BRI3BP MROH1 FBXO25 RNF32 AC156455.2 YAP1 KNOP1 ZNF316 MRPS31 GNB5 RPTOR DNAAF1 C12orf60 RP11-308D16.2 PAQR7 ZCCHC17 CDK2 LRRC8B FBXW11 RHOBTB2 POFUT1
ABCB9 MED27 AC010980.2 NFATC3 SLC47A1 SLX1A GPATCH2L PITPNA TTC4 CLUHP3 EMC9 ZNF322 ZSCAN32 MDM2 ATP6AP1L SETMAR RAB42 PA2G4 EAF1 LRRC74B ARMC5 ARMCX4 IMP3 POLR1H SMURF1
NAF1 RP11-12A20.7 SUZ12P1 CDYL2 CHCHD5 MNT RNF2 ATXN7L3B FKBP4 TANGO6 CDC40 ST7 PPFIA1 ARMH4 IFNAR2 EDRF1 AC007040.11 DTNB CCDC85C ALG14 ASRGL1 VPS52 SUV39H1 MNAT1 NBPF1
ZNF205 ZRANB1 GTF2IP7 GUSB MACC1 SLC30A5 TMF1 CLCN6 FANCC TRIM39 SLC25A24 SLC22A20P ZNF701 PRMT5 MRPS6 NUTM2D AP4B1 FADD RPL13 THTPA MED4 ZNF154 MRPS2 GPR162 PRR4

Transcription factor: ZNF71 (zinc finger protein 71)
